RBMS3
Homo sapiens, miEAA, NPInter mature

microRNAs (5):
hsa-miR-221-3p hsa-miR-3064-3p hsa-miR-33a-3p hsa-miR-1224-3p hsa-miR-33b-3p
